ventral aorta
Homo sapiens, Harmonizome dataset TISSUES Text-mining Tissue Protein Expression Evidence Scores

The artery in vertebrate embryos that carries blood from the ventricle of the heart to the aortic arches. In adult fish it branches into afferent branchial arteries supplying the gills. In adult tetrapods it is represented by the ascending part of the aorta. (BRENDA Tissue and Enzyme Source Ontology, BTO_0004674)

Set type: tissue
Association: protein-tissue associations from automated text-mining of biomedical literature
Measurement: association by text-mining

Genes (38):
- ST20 (suppressor of tumorigenicity 20)
- NPPA (natriuretic peptide A)
- CDK2AP1 (cyclin dependent kinase 2 associated protein 1)
- CMAS (cytidine monophosphate N-acetylneuraminic acid synthetase)
- TERF2 (telomeric repeat binding factor 2)
- AK1 (adenylate kinase 1)
- RECK (reversion inducing cysteine rich protein with kazal motifs)
- KLK8 (kallikrein related peptidase 8)
- AGL (amylo-alpha-1,6-glucosidase and 4-alpha-glucanotransferase)
- KLF6 (KLF transcription factor 6)
- ACTA2 (actin alpha 2, smooth muscle)
- ST14 (ST14 transmembrane serine protease matriptase)
- PCNP (PEST proteolytic signal containing nuclear protein)
- PYCR1 (pyrroline-5-carboxylate reductase 1)
- NPTXR (neuronal pentraxin receptor)
- NPR3 (natriuretic peptide receptor 3)
- STC1 (stanniocalcin 1)
- EDN1 (endothelin 1)
- RPIA (ribose 5-phosphate isomerase A)
- KNG1 (kininogen 1)
- SORD (sorbitol dehydrogenase)
- NR5A1 (nuclear receptor subfamily 5 group A member 1)
- EDN3 (endothelin 3)
- MDH2 (malate dehydrogenase 2)
- NPPB (natriuretic peptide B)
- MDH1 (malate dehydrogenase 1)
- OXTR (oxytocin receptor)
- CBS (cystathionine beta-synthase)
- PIK3C2A (phosphatidylinositol-4-phosphate 3-kinase catalytic subunit type 2 alpha)
- PKLR (pyruvate kinase L/R)
- LAP3 (leucine aminopeptidase 3)
- ADM (adrenomedullin)
- TNC (tenascin C)
- PKM (pyruvate kinase M1/2)
- WT1 (WT1 transcription factor)
- AHR (aryl hydrocarbon receptor)
- TAC1 (tachykinin precursor 1)
- EDNRA (endothelin receptor type A)
